DHE
Homo sapiens, Probes & Drugs

Targets (13):
- ADRA1A (adrenoceptor alpha 1A): biochemical pActivity 8.54
- DRD1 (dopamine receptor D1): biochemical pActivity 5.56
- DRD2 (dopamine receptor D2): biochemical pActivity 8.3
- DRD3 (dopamine receptor D3): biochemical pActivity 7.8
- HTR1A (5-hydroxytryptamine receptor 1A): biochemical pActivity 8.82
- HTR1B (5-hydroxytryptamine receptor 1B): biochemical pActivity 9.29
- HTR1D (5-hydroxytryptamine receptor 1D): biochemical pActivity 9.89
- HTR2A (5-hydroxytryptamine receptor 2A): biochemical pActivity 7.42
- HTR2B (5-hydroxytryptamine receptor 2B): biochemical pActivity 7.67
- HTR2C (5-hydroxytryptamine receptor 2C): biochemical pActivity 6.53
- HTR5BP (5-hydroxytryptamine receptor 5B, pseudogene): biochemical pActivity 7.51
- HTR6 (5-hydroxytryptamine receptor 6): biochemical pActivity 8.27
- HTR7 (5-hydroxytryptamine receptor 7): biochemical pActivity 8.04
